Organism: Mus musculus
Source: ChIP-Atlas target genes
Method: ChIP-seq peaks within 1 kb of the transcription start site, averaged over public experiments; at most 1,000 genes are listed

Genes ranked by mean peak score (1000):
Asmt, H2bc6, Fanci, Eapp, H1f4, H3c6, H1f2, Ticrr, Polg2, Cltc, H1f3, H4c14, H4c3, H4c11, H2bc4, H2ac6, Polr2a, H2bc18, H3c13, Tex14, H2ac19, H2ac18, Fam53c, Fyco1, Dynlt2a2,
Dynlt2a3, H3c15, H3c14, Lrpprc, Cenpu, Rdm1, Gtf3c6, Tcte3, Sfi1, Alyref2, Ermardl2, Ermardl1, Poldip3, Ermard, H2bc21, H2ac21, H2ac20, H4f16, Mrpl45, Lmln, Dapk3, H2bc12, H2ac12, Atxn7l2, Slc38a2,
H4c4, H3c7, Mtf2, Adnp, Sde2, Setd5, Nat10, Grcc10, H3c2, Snapc5, H2bc22, H2ac22, H2bc24, H2bc23, H2ac24, H2ac23, Ap1g1, Jund, Ssbp2, B3galt4, Crlf2, H4c18, Oga, H2bc13, H2ac13,
Zc3h10, Vcpip1, Coa8, Bag5, H4c17, Epn1, Eps15, Kmt2a, Nras, H3c3, H3f3b, H4c12, BC031181, Unk, Ints10, H3c10, H2ax, Calm1, Rpl22, H2bc9, Rad23a, Sspn, Srsf7, Uqcrh, Lrrc41,
Amdhd2, Tti2, Wwox, Rif1, Rgl2, Odc1, Zbtb11, Gtf2a1, Slc68a2, Cdr2, Ccdc85c, Klf7, Uspl1, Seh1l, Scamp3, Haspin, Kansl3, Clcn4, H4c6, Erdr1x, Tbl1xr1, Cox18, Colgalt1, Hjurp, A730008H23Rik,
H2bc14, Gabpb2, Dnajb14, H2bc15, H2ac15, Calm3, Actb, H2bc11, H2ac11, Diaph1, Txnip, H4c9, Pigm, H2ac4, Oasl1, Secisbp2, Slbp, Kmt2d, Scrib, Tjp3, Rfx1, Kdm5a, Usp3, Zfat, Nfyc,
Kctd5, Nabp1, Slc6a9, Pafah2, Ctnnb1, Tut7, U2surp, Eif4a1, Impdh2, Vti1b, Man2c1, Sumf2, Akt2, Ccdc97, Exosc6, Ino80, Utp14b, Acsl3, Iqch, Aagab, Gpx1, Frg2f1, Foxj3, Xtbd1, Psmd3,
H2ac10, Zfp341, Pxk, Taf9, Rad17, Ak6, Mymx, Ndufs7, Nme1, Flcn, Mtg1, Gnb2, Cfap20, H1f5, Zfp668, Tc2n, H2bc8, H2bc1, H2ac1, H3c11, Zfp335, H4c8, Tomt, Lamtor1, Ppm1l,
Hyal2, Itfg2, H2ac25, H2ac8, Akap19, Kdm3a, Gtf2a2, Pemt, Dffb, Cep104, Mrpl12, Prdx1, Ptcd2, Mrps27, Phf10, Zfp146, Mrpl39, Utp3, Ppp1r10, Flywch1, Kmt5b, Atxn2l, Gorasp2, Smarcd2, Dclre1b,
Ap4b1, Prdm15, Kat8, Sp2, Gramd2a, Klf6, Hexim2, Med6, Kmt2c, Psen1, Spg11, H4c1, Cpsf1, Brpf1, Gtf2b, Fus, Cdiptos, Cdipt, Zcwpw2, Azi2, Zfp609, Ubc, Ptpn2, Actr3, Timm22,
Slc35e2, Msh4, Ccni, 2010109A12Rik, Zfp119a, Slc35b1, Hnrnpf, Setd1a, Dnaja1, Scfd1, Scamp1, AW549877, Ddx41, Tcf3, Washc1, Ube2d3, Arl15, Spred1, Zc3h6, Ulk2, Ube2b, Wwp1, Tob1, Myl12b, Nuf2,
Adprs, Wdr4, Ncln, Ppat, Paics, Rnf225, Stat3, Pcif1, Pnpla6, Cdk12, Pygo2, Snx15, Matr3, Nvl, Zfp959, Sumo3, Calm2, Btbd8, Dhx8, Rhbdd3, Ewsr1, Myl12a, Mob4, Sft2d3, Polr1has,
Polr1h, Nsfl1c, Ubr5, Cmc2, Cenpn, Fut10, Dcp1a, Tcea1, Chmp2a, Pcbp1, Rbpj, Tab1, Mettl25, Ccdc59, Slc39a13, Mpv17, Atg101, Dnajb12, H3c8, Cap1, Rabgap1, Npm3, H3c1, Kpnb1, Fos,
Zbtb22, Tbck, Aimp1, Pipox, Paip2, Prkci, H4c2, Slc6a6, Atg16l2, Mrps18b, Chd8, Insig1, Zfp868, Kat6a, Srd5a3, Maz, Proser1, Nhlrc3, Rbl1, Ddx20, Vamp4, Srp19, Trip4, Mbd3, Ncbp3,
Faf1, Egr1, Spring1, Rnft2, Casz1, Elk4, Spmap1, Lemd2, Ubqln4, Supv3l1, Lamtor2, Ptcd1, Cpsf4, Uchl5, Ro60, Get4, Kdm3b, Timmdc1, Sox21, Hsp90aa1, Ppp2r5b, Ccdc88a, C87436, Wiz, Fitm2,
Napepld, Notch2, Zfp869, Prkag1, Taf4, Med23, Polr3b, Eci1, Arl6ip1, Phip, Ddx5, Cep95, Srcap, Fchsd2, Caprin1, Tfrc, Trmo, Mrpl44, Snrpe, Urgcp, Hps5, Gtf2h1, Tob2, Ciao3, Ap5z1,
Mphosph9, Mtrfr, Slc72a1, Ube2g2, Gm2237, Ddx59, H3f3a, Isy1, H3c4, Sh3glb1, Birc6, Prrc2a, Hnrnpa3, Mtfr2, Snrpc, Yars1, S100pbp, Taco1, Mtres1, Atl2, Mapk8ip3, Pgk1, Eif1, Dnajc16, Caprin2,
Usp5, Cox20, Hlcs, Pold3, Rpn2, Mroh8, Idh1, Zfp119b, Pet117, Kat14, Rab33b, Srrm2, Snx18, Mcl1, Mrps23, Klf11, Ccng2, Cd38, Pole4, Sirt6, Med4, Maml1, Dpy19l4, Stmn1, Vps28,
Cdca3, Pikfyve, Zzz3, Palb2, Dctn5, Aaas, Cirbp, Asah1, Spink10, Fbxo38, Psip1, Bcl6, Dhx32, Txnl4b, Mrpl30, Mitd1, Dhx38, Rbm14, Qrich1, Gm21992, Slc9a1, Mrpl21, Ighmbp2, Cnpy1, Mrpl1,
Pou2f1, Zfand3, Ist1, Ints4, Trip12, Fbxo36, Srsf1, Xpnpep3, St13, Rex1bd, Dpp9, Tmem179b, Atad2, Ep400, Smarca5, Opa1, Nipsnap2, Wdr41, Abi2, Ppp1ccb, Ppp1cc, D5Ertd579e, Vars1, D17H6S56E-5, Pafah1b2,
Atg16l1, Rps3a1, Tlk2, Hsp90ab1, Nudt9, Zfp513, Pip4k2b, Vps18, Nudt15, Fignl1, Ube2q1, Tssc4, Ube2i, Cenpe, Lrrc8a, Hemk2, Sfswap, Ywhae, Chrac1, Raly, Lnpep, Trmt2a, Ranbp1, Ddx42, Ccdc47,
Nup153, Trappc9, Fbxo15, Tmem260, Prpf40a, Arl6ip6, Banp, Lrp6, Rnf216, Hinfp, Arid5a, Tusc2, Gatb, Tomm20, H2bc3, Dars1, Tex2, Ccdc9, Nfat5, Dido1, Clptm1l, Klhl18, Kif9, Ddost, Hmgn2,
Spns1, Tmem230, Rpl5, Ppm1a, Haus4, Dnajc11, Cyth2, Ptma, Polg, Snx17, Eif2b4, Micu2, Asxl1, Hdgf, Insr, Cmss1, Rnf7, Arid1a, Ddhd2, Kras, Hmga1, Isca1, Mmaa, Cep63, Anapc13,
Fam227b, Dtwd1, Ncbp2, Ncbp2as2, Psmg1, Prdm10, Tsn, Akirin1, 1810009A15Rik, Zfp433, Tbc1d14, Gm32687, Tsc1, Zranb2, Rsbn1, Gpr19, Topors, Tzmp1, Gclm, Dusp1, Eed, Srek1, Rpl27, Por, Slc3a2,
Kctd9, Cdca2, Ccm2, Polr3f, Dzank1, Egln2, Ccdc126, Zmym6, Thoc5, Rbm25, Gbe1, Yipf2, Timm29, Gins3, Errfi1, Ercc6l2, Cd2bp2, Rbm4b, Hmga1b, Zfp62, Rprd2, Ndrg3, Cyb5r1, Ints14, Zfp219,
Ctnna1, Tbrg1, Smc3, Mcoln1, Ube2j2, Arf4, Tmem222, Otub1, Ndc1, Tssk6, Ndufa13, Srek1ip1, Cwc27, Hspa9, Fubp3, Rbbp5, H2bc7, H2ac7, Sntb2, Dohh, Rwdd1, Arhgap11a, Bcl7b, Sec31a, Raf1,
Crebzf, Txnrd1, Saysd1, Nucleolin, Eef1a1, Polr1g, Tspan4, Dcaf10, Mnd1, Dyrk1b, Ccdc107, Kbtbd7, Puf60, Avl9, Rmi2, Nbn, Ints12, Gstcd, Trmt10a, Prcc, Mttp, Nfkbiz, Sgf29, Tnfaip3, Socs2,
Nudt13, Mrpl20, Cops7a, Polr2l, Mterf1a, Tnrc6c, Ankrd24, Map2k2, Zfp143, Pts, Ndst2, Cfap298, Trnau1ap, Cpt1c, Atp5f1e, Inafm2, Spg7, Zfp384, Selenos, Cipc, Zfp963, Rmi1, Hnrnpk, Pcbp2, Atg10,
Utp18, Mbtd1, Hnrnpa2b1, Ndufb1, Cpsf2, Trim41, Rsl24d1, Mtif2, Ints9, Hmbox1, Tfpt, Prpf31, Pcbd2, Rbsn, Nup54, N4bp2l2, Htra2, Prkcsh, Pofut4, Odad3, Nol8, Cenpp, Esyt2, Phf7, Bap1,
Rnf220, Harbi1, Atg13, Nol7, Znrf1, Get1, Gmeb2, Chd9, Cbx3, Cops8, Cnpy3, Dtwd2, Rps26, Drc8, Srsf5, Med11, Gtf3c4, Ddx31, Gpcpd1, Tatdn3, Nsl1, Uba2, Taf15, Kdm2b, Ankrd17,
Susd6, Dcaf1, Gmfb, Mterf1b, Atp5mc2, Usp48, Pbld2, Hnrnph3, Phrf1, Nxt1, Zbtb40, Ube2f, Ssrp1, Lamp1, Phf20, Phtf1, Adrm1, Fam20b, Pprc1, Elp5, Ctdnep1, Resf1, Ap4e1, Pkm, Nubp1,
Ppp1r2, Sp1, Hdac2, Pan2, Fam149b, Ecd, Usp34, Rpl3, Ttc14, Ppp3cb, Mrps33, Arrdc4, Riok2, Cdk11b, Rae1, Anapc5, Ubac2, Mnt, Ankfy1, Trap1, Sart3, Rcbtb1, Iscu, Hspe1, Hspd1,
Wdr25, Wars1, Nop14, Grk4, Bud13, Scaf8, Tmem242, D8Ertd738e, Skp1, Ubb, Eif4e2, Vps13d, Asb7, Flad1, Pik3r3, Dguok, Sik3, Aurkaip1, Pou5f1, Exd1, Chp1, Rap2a, Galnt10, Septin11, Mapkapk5,
Ythdf2, Rpf1, Dgat1, Zbtb2, Wtap, Hexa, Stx16, Thrap3, Prmt3, Gorab, Inpp5k, Zpbp, Sf3b2, Gabarap, Hint3, Bzw1, Ankrd13a, Ttc4, Cenps, Bclaf1, Mrpl11, 9430015G10Rik, Trim39, Slc25a39, Ddx39b,
Rita1, Ddx54, Arsg, Rhot1, Mllt10, Pex39, Gosr2, Tinf2, Arih1, Rab8a, Mettl9, Lrrc59, Ube2z, Hax1, Hpf1, Ap1m1, Mef2a, Rpf2, Rps29, Dhrs13, Zfp978, Cct8, Prepl, Camkmt, Washc2,
Mrps18c, Helq, Gtf2h3, Eif2b1, Xpot, Tmpo, Usp30, Snrnp200, Fbxo33, 1810024B03Rik, Fancc, Ss18, Bbs10, Gucd1, Pomt1, Rragc, Zfp655, Tpt1, Pradc1, Cct7, Pin1, Ddx18, Zfpl1, Farsa, Cdca5,
Stag3, Gpc2, Rbm22, G3bp1, Cct4, Sh3gl1, Nudcd3, Limk2, Tasor, Dennd6b, Srp9, Per2, Gga1, Odad4, Mia2, Ssbp1, Lmnb1, Slc33a1, Rubcn, Eif2s1, Atp6v1d, Ing4, Fra10ac1, Faap100, Prdm4,
Mrps28, Krr1, Zscan25, Ubxn1, Secisbp2l, Fbxo22, Pip5k1c, BC029722, Aars2, Stag1, Mfsd1, Tmem167b, Jrk, Smg7, Leng8, Gpatch8, Agfg1, Rbm17, Wdr45b, Iba57, Nolc1, Ddit3, Rbm39, Mageb3, Ctdspl2,
Txn1, Dennd6a, Trp53rkb, Ebpl, Zfp719, Zfp672, Abcg2, Alkbh3, Nop58, Gpn3, Fam216a, Keap1, Mcm7, Ap4m1, Ubxn4, Snrnp70, Pabpc1, Cripto, Msra, Clec2d, Glul, Slc5a5, Aasdh, Clcn7, BC107364,
Adpgk, Dmtn, Mlec, Ranbp2, Klhl24, Eftud2, Dnaaf19, Wbp4, Elf1, Sema4b, Dnajb1, Atf7, Slc16a6, Thumpd3, Dhx16, Aacs, Slc39a10, Dhx30, Snx5, Mgme1, Chuk, Tent4a, Tmem129, Tacc3, Pdf

Factor: Med12 (mediator complex subunit 12)
